positive regulation of vascular associated smooth muscle cell differentiation (GO:1905065)
Homo sapiens, miEAA, GO Annotations mature

microRNAs (2):
hsa-miR-125b-5p, hsa-miR-21-5p
